Organism: Homo sapiens
Source: MSigDB 2026.2.Hs, Human Phenotype Ontology

Members (22):
- AARS1 (alanyl-tRNA synthetase 1)
- ABAT (4-aminobutyrate aminotransferase)
- ABCD1 (ATP binding cassette subfamily D member 1)
- ADGRG1 (adhesion G protein-coupled receptor G1)
- ALDH3A2 (aldehyde dehydrogenase 3 family member A2)
- CARS1 (cysteinyl-tRNA synthetase 1)
- CTSK (cathepsin K)
- DBR1 (debranching RNA lariats 1)
- ERCC2 (ERCC excision repair 2, TFIIH core complex helicase subunit)
- ERCC3 (ERCC excision repair 3, TFIIH core complex helicase subunit)
- GTF2E2 (general transcription factor IIE subunit 2)
- GTF2H5 (general transcription factor IIH subunit 5)
- HSD17B4 (hydroxysteroid 17-beta dehydrogenase 4)
- MAL (mal, T cell differentiation protein (MAL blood group))
- MCOLN1 (mucolipin TRP cation channel 1)
- MPLKIP (M-phase specific PLK1 interacting protein)
- PHGDH (phosphoglycerate dehydrogenase)
- PLP1 (proteolipid protein 1)
- PSAP (prosaposin)
- RNF113A (ring finger protein 113A)
- SOX10 (SRY-box transcription factor 10)
- TARS1 (threonyl-tRNA synthetase 1)

Gene list: HP_CEREBRAL_DYSMYELINATION
Cerebral dysmyelination. Defective structure and function of myelin sheaths of the white matter of the brain. [https://orcid.org/0000-0002-0736-9199]
Exact source: HP:0007266
